Organism: Mus musculus
Source: singleCellBase
Tissue: Gland

Markers, PMID 32785175 (3):
Cd3d, Crem, Lef1

Markers, PMID 32785175 (1):
- NA

Markers, PMID 32785175 (3):
- Sell (selectin, lymphocyte)
- Lef1 (lymphoid enhancer binding factor 1)
- Cd3d (CD3 antigen, delta polypeptide)

Markers, PMID 30283141 (1):
- Cd247 (CD247 antigen)

Markers, PMID 31701034 (2):
- Cd3e (CD3 antigen, epsilon polypeptide)
- Gata3 (GATA binding protein 3)

Markers, PMID 32479261 (2):
Cd3d Cd8b1

Cell type: T cells, Gland
Subtypes: Memory T cells; Naive T cells
Papers: Single-Cell RNA-seq Reveals Obesity-Induced Alterations in the Brca1-Mutated Mammary Gland Microenvironment | Single-cell transcriptomics of 20 Mouse organs creates a Tabula Muris | Single-cell RNA-sequencing analysis of estrogenand endocrine-disrupting chemical-induced reorganization of Mouse mammary gland | Tissue-resident macrophages promote extracellular matrix homeostasis in the mammary gland stroma of nulliparous Mouse
